Organism: Homo sapiens
Source: Harmonizome dataset HMDB Metabolites of Enzymes
Set type: metabolite
Association: protein-metabolite associations by manual literature curation
Measurement: association by literature curation

Genes (34):
APOA1, APOA4, APOA5, APOB, APOC3, APOE, CD36, CEL, CES1, CETP, CPT1A, CPT1B, CPT2, DGAT1, DGAT2, LIPA, LIPC, LIPE, LIPF, LIPG, LPL, MGLL, MOGAT1, MOGAT2, MOGAT3,
MTTP, P4HB, PLB1, PNLIP, PNLIPRP1, PNLIPRP2, PNPLA3, PNPLA4, SLC27A1

Gene list: TG(20:5(5Z,8Z,11Z,14Z,17Z)/22:2(13Z,16Z)/22:6(4Z,7Z,10Z,13Z,16Z,19Z))
Link: http://www.hmdb.ca/metabolites/HMDB55767
